CDK5 (cyclin dependent kinase 5)
Homo sapiens, KEA3, mentha library

Content: binding partners from mentha

Interacting proteins (112):
APP, ALAS1, FBXW11, MAST1, HTR6, GAK, CDC25C, CDKN1A, CCT5, CDK5R1, UCHL1, CABLES1, LMTK2, GORASP2, CNPPD1, NDEL1, AURKC, CCNI, SARNP, LMTK1, DCLK3, NEDD4L, CCT2, STUB1, CDK5RAP2,
CDK14, RNF32, PRKN, SPDYE4, CCNI2, CCND3, SUB1, CCNC, PPP1CA, GLUD1, FIBP, C2CD5, MAPT, CCT3, CCNB1, TP53, CCNE1, CCT6A, STX1A, SEPTIN11, CABLES2, PPARG, ODF1, CCNA2, STIP1,
NUBP2, CDC25B, CCND1, TRAP1, COPZ1, CDK3, DNM1, HSP90AB1, RPE, TFAP2A, CDC37, TMEM94, CRELD2, DAB1, PAK1, PIKFYVE, CDK18, HSCB, PRCC, CDK20, BAG6, HSP90AA1, NF2, SEPTIN7, NES,
CDC25A, KIF26B, RPL34, HDAC4, RB1, CCND2, NEDD4, GBP1, TCP1, CCT8, CDK7, CDKN1B, H1-5, CCT7, DBN1, ECT2, CHORDC1, SCYL2, CDK16, SH3GLB1, PSEN1, PCNA, STXBP1, H1-0, FZR1,
YBX3, MBP, TLN1, CDK5, DRG1, DIS3, CEP128, CCT4, SPDYA, AMPH, HTRA2, NTRK1
